# PMC5564037 F4

Organism: Homo sapiens
Source: Enrichr library PFOCR Pathways 2023
Set type: genes read from a pathway figure of a published paper
Resource: https://pfocr.wikipathways.org/

Genes (24):
- APC (APC regulator of Wnt signaling pathway)
- BMP4 (bone morphogenetic protein 4)
- CDH1 (cadherin 1)
- CXXC4 (CXXC finger protein 4)
- DNMT1 (DNA methyltransferase 1)
- DNMT3A (DNA methyltransferase 3 alpha)
- DNMT3L (DNA methyltransferase 3 like)
- DPPA3 (developmental pluripotency associated 3)
- GSK3B (glycogen synthase kinase 3 beta)
- JARID2 (jumonji and AT-rich interaction domain containing 2)
- KLF2 (KLF transcription factor 2)
- KLF4 (KLF transcription factor 4)
- LIF (LIF interleukin 6 family cytokine)
- LIFR (LIF receptor subunit alpha)
- LRP5 (LDL receptor related protein 5)
- NANOG (Nanog homeobox)
- SOX2 (SRY-box transcription factor 2)
- SP5 (Sp5 transcription factor)
- STAT3 (signal transducer and activator of transcription 3)
- TCF3 (transcription factor 3)
- TET1 (tet methylcytosine dioxygenase 1)
- TET2 (tet methylcytosine dioxygenase 2)
- TFCP2L1 (transcription factor CP2 like 1)
- UHRF1 (ubiquitin like with PHD and ring finger domains 1)

Study: PMC5564037
